TG(24:1(15Z)/22:2(13Z,16Z)/22:4(7Z,10Z,13Z,16Z))
Homo sapiens, Harmonizome dataset HMDB Metabolites of Enzymes

Link: http://www.hmdb.ca/metabolites/HMDB52244
Set type: metabolite
Association: protein-metabolite associations by manual literature curation
Measurement: association by literature curation

Genes (34):
APOA1 APOA4 APOA5 APOB APOC3 APOE CD36 CEL CES1 CETP CPT1A CPT1B CPT2 DGAT1 DGAT2 LIPA LIPC LIPE LIPF LIPG LPL MGLL MOGAT1 MOGAT2 MOGAT3
MTTP P4HB PLB1 PNLIP PNLIPRP1 PNLIPRP2 PNPLA3 PNPLA4 SLC27A1
